Organism: Caenorhabditis elegans
Source: WormEnrichr library GO Cellular Component GeneRIF Predicted zscore
Set type: genes predicted for the term from their co-expression with genes already linked to it

Genes (200):
rsa-2, dog-1, Y65A5A.2, immt-2, apc-17, W04A8.6, smc-4, pole-1, zyg-9, D1044.6, bltp-2, taf-6.2, eel-1, dpy-28, T07C4.3, T23H2.3, F01G4.4, apc-1, ppm-1.D, glp-1, mcd-1, Y73B3A.1, prp-8, wago-4, htp-3,
scc-3, lem-2, drp-1, msh-6, maph-1.2, T24B8.7, ubxn-3, top-2, klp-19, T19B4.5, par-4, nefr-1, C14B1.7, sftb-1, H05C05.1, ssl-1, mcm-10, mel-28, sas-1, rod-1, nmy-2, phf-10, mcm-2, herd-1, hrde-1,
inpp-4B, pfs-2, unc-85, slmp-1, dna-2, cdk-2, ekl-7, rha-1, scc-2, icp-1, wee-1.3, tlk-1, tbb-1, smc-6, dnsn-1, cyk-4, sumv-1, tsct-2, klp-18, uba-2, bmk-1, spt-5, klp-10, gsox-1, nemp-1,
isw-1, sas-7, Y77E11A.7, egg-5, lin-5, ced-3, btf-1, rif-1.1, cip-2A, imb-3, snf-6, klp-7, rsr-2, cin-4, Y66D12A.19, athp-1, spd-1, tba-2, C32D5.10, let-711, egg-4, hcp-4, pid-5, ebp-2, prg-1,
npp-21, emb-5, wve-1, npp-10, npp-3, scc-1, H05L14.2, sinh-1, pold-1, par-3, bub-1, cmtr-1, spin-4, ulp-2, mip-2, rpn-2, hsr-9, morc-1, cpsf-1, tebp-2, lem-4, ama-1, puf-10, spt-16, arid-1,
F26F2.7, citk-1, pid-2, npp-7, Y41D4B.4, smc-3, spd-5, npp-6, npp-14, klp-15, attf-3, mat-3, atm-1, hmg-12, sep-1, Y57A10A.31, rga-4, rpn-1, egg-6, cec-6, cye-1, M04F3.5, zyg-12, mep-1, hrpu-1,
pod-1, Y48G1C.8, maph-1.3, mre-11, zen-4, set-9, lin-13, zwl-1, F33E11.3, dock-11, unc-71, smgl-2, tim-1, npp-15, ztf-20, hcp-6, nos-3, ubr-5, C28A5.2, C50F2.2, npp-8, mcm-4, cul-3, pqn-59, aspm-1,
glel-1, duo-1, snrp-200, zfr-1, imb-2, lin-36, ani-1, hcp-2, klp-16, citk-2, him-1, gcn-2, hcp-1, trr-1, spdl-1, hira-1, K12D12.5, F53F8.5, ect-2, taf-2, Y53F4B.9, lex-1, let-99, B0511.12, mut-7

Set: cell cortex part (GO:0044448)
